Set: Fused cervical vertebrae (HP:0002949)
Species: Homo sapiens
Database: Enrichr library Human Phenotype Ontology
Set type: genes associated with a phenotype
Resource: http://www.human-phenotype-ontology.org/

Genes (12):
- ACVR1 (activin A receptor type 1)
- CHRNG (cholinergic receptor nicotinic gamma subunit)
- FGFR2 (fibroblast growth factor receptor 2)
- FLNA (filamin A)
- FLNB (filamin B)
- GDF3 (growth differentiation factor 3)
- GDF6 (growth differentiation factor 6)
- IL1RN (interleukin 1 receptor antagonist)
- MEOX1 (mesenchyme homeobox 1)
- NOG (noggin)
- RBM8A (RNA binding motif protein 8A)
- SALL4 (spalt like transcription factor 4)
